# regulation of myotube differentiation

Organism: Xenopus tropicalis
Source: Gene Ontology annotations
Aspect: biological process
Evidence codes: ISS sequence or structural similarity

Any process that modulates the frequency, rate or extent of myotube differentiation. Myotube differentiation is the process in which a relatively unspecialized cell acquires specialized features of a myotube cell. Myotubes are multinucleated cells that are formed when proliferating myoblasts exit the cell cycle, differentiate and fuse.

Genes annotated directly (1):
- rbm24 (RNA binding motif protein 24): acts upstream of or within, ISS

Further genes annotated to more specific terms (7):
atp11a, fbxo22, myf5, myf6, mymk, myod1, myog

Identifier: GO:0010830
Parent terms: is a regulation of striated muscle cell differentiation
Regulates: regulates myotube differentiation
Child terms with annotated genes: positive regulation of myotube differentiation (2); regulation of skeletal muscle fiber development (6); regulation of skeletal muscle fiber differentiation (1)
